# GOBP_CELLULAR_RESPONSE_TO_CARBOHYDRATE_STIMULUS

Organism: Homo sapiens
Source: MSigDB 2026.2.Hs, GO biological process

cellular response to carbohydrate stimulus

Members (150):
- ABCA12 (ATP binding cassette subfamily A member 12)
- ABCC8 (ATP binding cassette subfamily C member 8)
- ADCY5 (adenylate cyclase 5)
- ADCY8 (adenylate cyclase 8)
- ADRA2A (adrenoceptor alpha 2A)
- AGER (advanced glycosylation end-product specific receptor)
- ALDOA (aldolase, fructose-bisphosphate A)
- ARRB1 (arrestin beta 1)
- BAIAP3 (BAI1 associated protein 3)
- BRSK2 (BR serine/threonine kinase 2)
- C2CD2L (C2CD2 like)
- CACNA2D1 (calcium voltage-gated channel auxiliary subunit alpha2delta 1)
- CACNG4 (calcium voltage-gated channel auxiliary subunit gamma 4)
- CALCRL (calcitonin receptor like receptor)
- CAMP (cathelicidin antimicrobial peptide)
- CARTPT (CART prepropeptide)
- CASR (calcium sensing receptor)
- CDK16 (cyclin dependent kinase 16)
- CGA (glycoprotein hormones, alpha polypeptide)
- CLEC7A (C-type lectin domain containing 7A)
- CLTRN (collectrin, amino acid transport regulator)
- CMA1 (chymase 1)
- COL1A1 (collagen type I alpha 1 chain)
- COLEC12 (collectin subfamily member 12)
- CYBA (cytochrome b-245 alpha chain)
- CYP7A1 (cytochrome P450 family 7 subfamily A member 1)
- DYNLL1 (dynein light chain LC8-type 1)
- EFNA5 (ephrin A5)
- ENDOG (endonuclease G)
- EPHA5 (EPH receptor A5)
- ERN1 (endoplasmic reticulum to nucleus signaling 1)
- FBP1 (fructose-bisphosphatase 1)
- FIS1 (fission, mitochondrial 1)
- FOXA2 (forkhead box A2)
- FOXO3 (forkhead box O3)
- FSHB (follicle stimulating hormone subunit beta)
- FSHR (follicle stimulating hormone receptor)
- GAS6 (growth arrest specific 6)
- GATA4 (GATA binding protein 4)
- GCG (glucagon)
- GCLC (glutamate-cysteine ligase catalytic subunit)
- GCLM (glutamate-cysteine ligase modifier subunit)
- GHRHR (growth hormone releasing hormone receptor)
- GHRL (ghrelin and obestatin prepropeptide)
- GLCCI1 (glucocorticoid induced 1)
- GNAS (GNAS complex locus)
- GPER1 (G protein-coupled estrogen receptor 1)
- GPLD1 (glycosylphosphatidylinositol specific phospholipase D1)
- GPRC6A (G protein-coupled receptor class C group 6 member A)
- GPX1 (glutathione peroxidase 1)
- HLA-DRB1 (major histocompatibility complex, class II, DR beta 1)
- HNF1A (HNF1 homeobox A)
- IGF1R (insulin like growth factor 1 receptor)
- IRS2 (insulin receptor substrate 2)
- JAGN1 (jagunal vesicle mediated transporter 1)
- KAT5 (lysine acetyltransferase 5)
- KCNB1 (potassium voltage-gated channel subfamily B member 1)
- KCNK16 (potassium two pore domain channel subfamily K member 16)
- KLF7 (KLF transcription factor 7)
- LEP (leptin)
- LIN28A (lin-28 RNA binding posttranscriptional regulator A)
- MAP2K3 (mitogen-activated protein kinase kinase 3)
- MAPK13 (mitogen-activated protein kinase 13)
- MIR146A (microRNA 146a)
- MIR15A (microRNA 15a)
- MIR16-1 (microRNA 16-1)
- MIR320A (microRNA 320a)
- MIR320B1 (microRNA 320b-1)
- MIR320B2 (microRNA 320b-2)
- MIR320C1 (microRNA 320c-1)
- MIR320C2 (microRNA 320c-2)
- MIR320D1 (microRNA 320d-1)
- MIR320D2 (microRNA 320d-2)
- MIR320E (microRNA 320e)
- MIR337 (microRNA 337)
- MIRLET7G (microRNA let-7g)
- MLXIPL (MLX interacting protein like)
- MRGPRE (MAS related GPR family member E)
- NADK (NAD kinase)
- NCF1 (neutrophil cytosolic factor 1)
- NKX6-1 (NK6 homeobox 1)
- NMU (neuromedin U)
- NPPA (natriuretic peptide A)
- NPTX1 (neuronal pentraxin 1)
- NR1D1 (nuclear receptor subfamily 1 group D member 1)
- NR1H4 (nuclear receptor subfamily 1 group H member 4)
- OGT (O-linked N-acetylglucosamine (GlcNAc) transferase)
- OPRK1 (opioid receptor kappa 1)
- OSBP (oxysterol binding protein)
- OXCT1 (3-oxoacid CoA-transferase 1)
- PAX2 (paired box 2)
- PCK1 (phosphoenolpyruvate carboxykinase 1)
- PCK2 (phosphoenolpyruvate carboxykinase 2, mitochondrial)
- PDE8B (phosphodiesterase 8B)
- PDX1 (pancreatic and duodenal homeobox 1)
- PIH1D1 (PIH1 domain containing 1)
- PIM3 (Pim-3 proto-oncogene, serine/threonine kinase)
- PLA2G6 (phospholipase A2 group VI)
- PLCB1 (phospholipase C beta 1)
- PPARA (peroxisome proliferator activated receptor alpha)
- PPARD (peroxisome proliferator activated receptor delta)
- PPP3CB (protein phosphatase 3 catalytic subunit beta)
- PRKAA1 (protein kinase AMP-activated catalytic subunit alpha 1)
- PRKAA2 (protein kinase AMP-activated catalytic subunit alpha 2)
- PRKACA (protein kinase cAMP-activated catalytic subunit alpha)
- PRKN (parkin RBR E3 ubiquitin protein ligase)
- PTPRN (protein tyrosine phosphatase receptor type N)
- PTPRN2 (protein tyrosine phosphatase receptor type N2)
- RAB11B (RAB11B, member RAS oncogene family)
- RAB11FIP2 (RAB11 family interacting protein 2)
- RAB11FIP5 (RAB11 family interacting protein 5)
- RAC1 (Rac family small GTPase 1)
- RACK1 (receptor for activated C kinase 1)
- RFX6 (regulatory factor X6)
- RPTOR (regulatory associated protein of MTOR complex 1)
- SELENOT (selenoprotein T)
- SERPINF1 (serpin family F member 1)
- SLC12A7 (solute carrier family 12 member 7)
- SLC26A6 (solute carrier family 26 member 6)
- SLC29A1 (solute carrier family 29 member 1 (Augustine blood group))
- SLC2A2 (solute carrier family 2 member 2)
- SLC2A5 (solute carrier family 2 member 5)
- SLC39A14 (solute carrier family 39 member 14)
- SLC9B2 (solute carrier family 9 member B2)
- SMAD3 (SMAD family member 3)
- SMAD4 (SMAD family member 4)
- SMARCA4 (SWI/SNF related BAF chromatin remodeling complex subunit ATPase 4)
- SMARCB1 (SWI/SNF related BAF chromatin remodeling complex subunit B1)
- SOX4 (SRY-box transcription factor 4)
- SRF (serum response factor)
- SRI (sorcin)
- STX4 (syntaxin 4)
- STXBP4 (syntaxin binding protein 4)
- SYBU (syntabulin)
- TGFB1 (transforming growth factor beta 1)
- TRA2B (transformer 2 beta homolog)
- TREM2 (triggering receptor expressed on myeloid cells 2)
- TRPA1 (transient receptor potential cation channel subfamily A member 1)
- TRPM4 (transient receptor potential cation channel subfamily M member 4)
- TRPM5 (transient receptor potential cation channel subfamily M member 5)
- TUNAR (transmembrane neural differentiation associated intracellular calcium regulator)
- UCP2 (uncoupling protein 2)
- UNC13B (unc-13 homolog B)
- USF1 (upstream transcription factor 1)
- USF2 (upstream transcription factor 2, c-fos interacting)
- XBP1 (X-box binding protein 1)
- ZBED6 (zinc finger BED-type containing 6)
- ZBTB20 (zinc finger and BTB domain containing 20)
- ZFP36L1 (ZFP36 like 1 zinc finger CCCH-type)
- ZNF236 (zinc finger protein 236)

Exact source: GO:0071322
